# endosomal vesicle fusion (GO:0034058)

Organism: Homo sapiens
Source: miEAA, GO Annotations indirect mature

microRNAs (298):
hsa-miR-6760-5p, hsa-miR-374b-5p, hsa-miR-6808-5p, hsa-miR-9-5p, hsa-miR-509-3-5p, hsa-miR-6865-5p, hsa-miR-362-5p, hsa-miR-4668-3p, hsa-miR-6779-5p, hsa-miR-6754-5p, hsa-miR-6134, hsa-miR-500a-5p, hsa-miR-4476, hsa-miR-548s, hsa-miR-615-3p, hsa-miR-6499-3p, hsa-let-7b-5p, hsa-miR-16-5p, hsa-miR-218-5p, hsa-miR-1224-3p, hsa-miR-5591-5p, hsa-miR-3180, hsa-miR-7112-3p, hsa-miR-92a-3p, hsa-miR-3194-3p,
hsa-miR-3913-5p, hsa-miR-6827-5p, hsa-miR-541-3p, hsa-miR-92a-2-5p, hsa-miR-1260b, hsa-miR-7854-3p, hsa-miR-25-5p, hsa-miR-654-5p, hsa-miR-181c-5p, hsa-miR-1260a, hsa-miR-30a-5p, hsa-miR-6090, hsa-miR-6807-3p, hsa-miR-30c-2-3p, hsa-miR-32-3p, hsa-miR-576-5p, hsa-miR-4684-5p, hsa-miR-532-3p, hsa-miR-6787-3p, hsa-miR-211-3p, hsa-miR-940, hsa-miR-6838-5p, hsa-miR-4710, hsa-miR-6736-3p, hsa-miR-17-5p,
hsa-miR-519d-3p, hsa-miR-103a-3p, hsa-miR-1908-5p, hsa-miR-744-5p, hsa-miR-508-5p, hsa-miR-5702, hsa-miR-374a-5p, hsa-miR-30e-5p, hsa-miR-106b-5p, hsa-miR-658, hsa-miR-6516-5p, hsa-miR-4659b-3p, hsa-miR-2278, hsa-miR-323a-5p, hsa-miR-4685-5p, hsa-miR-4711-5p, hsa-miR-6847-3p, hsa-miR-101-3p, hsa-miR-6748-5p, hsa-miR-4310, hsa-miR-185-5p, hsa-miR-6778-5p, hsa-miR-766-5p, hsa-miR-5691, hsa-miR-4270,
hsa-miR-6788-5p, hsa-miR-1233-5p, hsa-miR-4729, hsa-miR-2681-3p, hsa-miR-6873-3p, hsa-miR-7156-3p, hsa-miR-4793-3p, hsa-miR-6764-5p, hsa-miR-6513-5p, hsa-miR-4756-5p, hsa-miR-1184, hsa-miR-500b-5p, hsa-miR-211-5p, hsa-miR-3934-5p, hsa-miR-4775, hsa-miR-6512-3p, hsa-miR-204-5p, hsa-miR-4695-5p, hsa-miR-509-5p, hsa-miR-20b-5p, hsa-miR-6769b-5p, hsa-miR-4739, hsa-miR-6893-5p, hsa-miR-302f, hsa-miR-651-5p,
hsa-miR-2116-3p, hsa-miR-26b-5p, hsa-miR-6858-3p, hsa-miR-3649, hsa-miR-7977, hsa-miR-5699-5p, hsa-miR-4418, hsa-miR-6878-5p, hsa-miR-4795-5p, hsa-miR-3918, hsa-miR-6728-3p, hsa-miR-1321, hsa-miR-30c-1-3p, hsa-miR-665, hsa-miR-148a-3p, hsa-miR-4266, hsa-miR-8065, hsa-miR-4284, hsa-miR-186-3p, hsa-miR-193b-3p, hsa-miR-1273h-5p, hsa-miR-6720-5p, hsa-miR-497-5p, hsa-miR-4695-3p, hsa-miR-4659a-3p,
hsa-miR-7110-3p, hsa-miR-2909, hsa-miR-20a-5p, hsa-miR-6832-3p, hsa-miR-6086, hsa-miR-24-3p, hsa-miR-1208, hsa-miR-450a-1-3p, hsa-miR-939-3p, hsa-miR-5696, hsa-miR-15b-5p, hsa-miR-6744-3p, hsa-miR-7855-5p, hsa-miR-195-5p, hsa-miR-4253, hsa-miR-3159, hsa-miR-661, hsa-miR-4761-5p, hsa-miR-4483, hsa-miR-4435, hsa-miR-4441, hsa-miR-3691-3p, hsa-miR-4644, hsa-miR-3190-5p, hsa-miR-4757-5p,
hsa-miR-769-5p, hsa-miR-663a, hsa-miR-3194-5p, hsa-miR-6731-5p, hsa-miR-7159-3p, hsa-miR-6824-5p, hsa-miR-633, hsa-miR-876-3p, hsa-miR-3167, hsa-miR-9500, hsa-miR-3689a-3p, hsa-miR-214-5p, hsa-miR-4714-3p, hsa-miR-6875-3p, hsa-miR-6771-3p, hsa-miR-3945, hsa-miR-361-3p, hsa-miR-6769a-5p, hsa-miR-6876-5p, hsa-miR-7703, hsa-miR-892c-5p, hsa-miR-181a-5p, hsa-miR-4779, hsa-miR-3189-5p, hsa-miR-18b-5p,
hsa-miR-15a-5p, hsa-miR-219b-3p, hsa-miR-3162-5p, hsa-miR-331-3p, hsa-miR-6814-5p, hsa-miR-920, hsa-miR-766-3p, hsa-miR-1293, hsa-miR-6726-5p, hsa-miR-6811-3p, hsa-miR-652-3p, hsa-miR-6817-3p, hsa-miR-6851-5p, hsa-miR-642b-5p, hsa-miR-6787-5p, hsa-miR-155-5p, hsa-miR-130b-3p, hsa-miR-3122, hsa-miR-128-3p, hsa-miR-4286, hsa-miR-122-5p, hsa-miR-455-3p, hsa-miR-6849-3p, hsa-miR-4306, hsa-miR-7-5p,
hsa-miR-425-5p, hsa-miR-18a-5p, hsa-miR-608, hsa-miR-3180-3p, hsa-miR-516a-5p, hsa-miR-34c-3p, hsa-miR-6880-5p, hsa-miR-545-5p, hsa-miR-6780a-5p, hsa-miR-3689c, hsa-miR-8085, hsa-miR-5189-3p, hsa-miR-3907, hsa-miR-588, hsa-miR-150-5p, hsa-miR-6741-5p, hsa-miR-6807-5p, hsa-miR-1307-3p, hsa-miR-424-5p, hsa-miR-6789-5p, hsa-miR-4758-3p, hsa-miR-197-3p, hsa-miR-6511b-3p, hsa-miR-5004-5p, hsa-miR-1224-5p,
hsa-miR-4722-5p, hsa-miR-7847-3p, hsa-miR-6801-5p, hsa-miR-6800-3p, hsa-miR-193a-3p, hsa-miR-2114-5p, hsa-miR-6509-3p, hsa-miR-4649-5p, hsa-miR-6729-5p, hsa-miR-3926, hsa-miR-4486, hsa-miR-4482-3p, hsa-miR-4701-5p, hsa-miR-4278, hsa-miR-217-5p, hsa-miR-1-3p, hsa-miR-4751, hsa-miR-6862-5p, hsa-miR-335-5p, hsa-miR-7157-5p, hsa-miR-98-5p, hsa-miR-508-3p, hsa-miR-6837-5p, hsa-miR-4519, hsa-miR-30b-3p,
hsa-miR-6733-3p, hsa-miR-30c-5p, hsa-miR-6816-5p, hsa-miR-4428, hsa-miR-4735-3p, hsa-miR-6077, hsa-miR-877-3p, hsa-miR-6501-3p, hsa-miR-1197, hsa-miR-1290, hsa-miR-107, hsa-miR-3689d, hsa-miR-887-5p, hsa-miR-3675-3p, hsa-miR-6511a-3p, hsa-miR-1915-3p, hsa-miR-6125, hsa-miR-4786-5p, hsa-miR-4651, hsa-miR-377-5p, hsa-miR-6514-3p, hsa-miR-4713-5p, hsa-miR-3129-5p, hsa-miR-4300, hsa-miR-199a-3p,
hsa-miR-3689b-3p, hsa-miR-324-3p, hsa-miR-93-5p, hsa-miR-6730-5p, hsa-miR-6815-5p, hsa-miR-876-5p, hsa-miR-4634, hsa-miR-30b-5p, hsa-miR-6761-5p, hsa-miR-3187-3p, hsa-miR-4768-3p, hsa-miR-181a-2-3p, hsa-miR-2355-5p, hsa-miR-6783-5p, hsa-miR-3196, hsa-miR-30d-5p, hsa-miR-1827, hsa-miR-760, hsa-miR-6805-3p, hsa-miR-628-3p, hsa-miR-199b-3p, hsa-miR-3615, hsa-miR-383-3p
